Compound: CEFMETAZOLE SODIUM
Species: Homo sapiens
Database: DSigDB
Evidence: approved drug, ChEMBL activity

Targets (2):
- POLH (DNA polymerase eta): Potency 2238.7 nM
- GLS (glutaminase): Potency 11220.2 nM
